Organism: Homo sapiens
Source: DGIdb

Targets (9):
- GABRA1 (gamma-aminobutyric acid type A receptor subunit alpha1): agonist; GuideToPharmacology
- GABRA2 (gamma-aminobutyric acid type A receptor subunit alpha2): agonist; GuideToPharmacology
- GABRA3 (gamma-aminobutyric acid type A receptor subunit alpha3): agonist; GuideToPharmacology
- GABRA4 (gamma-aminobutyric acid type A receptor subunit alpha4): agonist; GuideToPharmacology
- GABRA5 (gamma-aminobutyric acid type A receptor subunit alpha5): agonist; GuideToPharmacology
- GABRA6 (gamma-aminobutyric acid type A receptor subunit alpha6): agonist; GuideToPharmacology
- GABRR1 (gamma-aminobutyric acid type A receptor subunit rho1): agonist; GuideToPharmacology
- GABRR2 (gamma-aminobutyric acid type A receptor subunit rho2): agonist; GuideToPharmacology
- GABRR3 (gamma-aminobutyric acid type A receptor subunit rho3): agonist; GuideToPharmacology

Compound: [3H]MUSCIMOL
